# ZNF417 (zinc finger protein 417)

Organism: Homo sapiens
Source: ChEA3 tissue library, muscle
Content: genes co-expressed with the factor in samples of this tissue

Co-expressed genes (300):
BIRC6 DMXL1 ERCC6L2 ZNF805 USP34 ZNF573 GPATCH2L BRWD1 CEP192 SPG11 PIKFYVE MYO9A ARFGEF1 PPP6R3 VCPIP1 ZBED6 ZNF460 VPS13C MKLN1 LONP2 ATM CHD9 MGA CPLANE1 UBR5
DOP1A ARHGEF12 TAOK1 ATAD2B SENP5 GDAP2 MAP3K2 CDK13 TAF1 RBM12B ZNF148 ZNF264 ZBTB37 GAPVD1 MLH3 TRPM7 ZNF543 THADA ZNF451 ZNF782 OTULIN WDFY3 PHC3 ZNF407 INVS
ZNF510 NBEAL1 RICTOR MED13 SETX ZNF81 ZFP30 ANKRD36 POMK HOOK3 MON2 NBAS FNIP1 ALMS1 ATG2B ZNF772 ZNF644 DDX6 ZNF808 CRYBG3 RP11-1023L17.1 RAPGEF6 ARFGEF2 WDR7 HMBOX1
ZNF780B ZNF484 RBM15 RALGAPA1 DENND4C RP11-176H8.1 LNPEP ANKRD36C HEATR5B UBR1 RANBP2 GAN LRP6 ZNF638 PHIP ZNF776 TOR1AIP2 PTAR1 RELCH HYCC2 BLTP1 RNF169 ZNF236 SUZ12P1 LRIG2
APC RAB11FIP1P1 PLEKHM3 KDM5A POLK INO80D ZNF587B BAZ2B ERBIN PRELID1P3 CEP350 SUGT1 RP11-252A24.2 TTBK2 RRP8 ZFX ADAM20 ZNF44 BDP1 TAS2R30 SLC60A2 KANSL1L LCOR RP11-274B21.1 ZBTB20
LTN1 ATRX HELZ SENP6 SPAG9 BRAF PGGT1B ZNF606 PHB1P12 BTBD7 N4BP2L2 AC003989.4 ZNF283 CENPC PURA RTTN ZBTB35 TMEM33 SMG1P5 ZNF548 PCF11 TULP4 KIF27 AKAP9 SNX13
RP11-454F8.2 ELK4 ANKAR ZNF814 TRIP12 SMAD4 MDM4 MYCBP2 MDN1 NPAT ZMYM4 ATR ASH1L ZNF518A RSU1P3 SCAF8 XRN1 NF1 SBNO1 KCNJ13 PARGP1 VPS13A ZNF790 ICE1 NHLRC2
PCNX1 RELL1 CAMSAP2 AL109923.1 USP9X ARHGAP5 RP11-17E4.1 AGO3 ZNF141 KDM4C RLIM NUFIP2 AFG2A FBXO38 CHD6 SYNE1 CACUL1 ZNF292 KCNRG MTR AHCTF1 KRT8P46 ITPR2 BCLAF3 PIK3R4
ZNF441 TOGARAM1 ANKRD17 BMPR1A XIAP ZNF594 PIAS2 VPS8 ZNF546 CREB1 RP11-430C7.2 ROCK2 NOL9 INTS2 TASOR2 ZNF17 ZNF234 LRBA WAPL PHF3 LCORL RP11-578F21.1 CLOCK TAC4 RP11-687F6.4
BRD10 AC092881.1 HCFC2 ZNF197 PKD2L2 HAPSTR1 DENND6A CEP97 NOTCH2NLA PIK3C3 INPP5B USP3 SCAF11 MAP3K4 RIF1 ZNF529 ZZZ3 KMT2C ZNF557 FANCM RIC1 GS1-124K5.2 RP11-767L7.2 UBN2 TAS2R64P
CEP85L TET2 ANGEL2 ZNF559-ZNF177 MED13L RP11-479F13.1 RC3H1 LNPK BMS1P1 CDC42BPA DENND4A ARIH1 PTEN TBL1XR1 MFAP3 ZNF544 LRRC37A15P PCDHGB8P RP11-9J18.1 DST TRMT44 BNIP2 SETD2 NR2C2 TRIP11
USP32 SMG1P1 ACOX1 CROCCP3 VPS13D ZNF586 RP11-506H20.2 MAP4K3 VPS13B TLK2 RNF19A UHRF2P1 RGS9 DICER1 TAS2R13 TNKS STAG1 VPS54 FTH1P24 LIN7C ATP7A ICE2 SLC35F5 ZNF587 ANKRD12
